Stem cell, Colon, Aneuploid mucinous colorectal adenocarcinoma 
Mus musculus, CellMarker 2.0

Cell Ontology: CL:0002326
Papers: FILIP1L Loss Is a Driver of Aggressive Mucinous Colorectal Adenocarcinoma and Mediates Cytokinesis Defects through PFDN1. Cancer research 2021 (PMID 34417201)
Tissue: Colon
Condition: Aneuploid mucinous colorectal adenocarcinoma 

Marker genes (1):
- Lgr5 (leucine rich repeat containing G protein coupled receptor 5): experiment (PMID 34417201)
